Organism: Homo sapiens
Source: Harmonizome dataset PFOCR Pathway Figure Associations 2023
Set type: pathway

Genes (15):
TRAF6 TRAF2 FAS MAPKAPK2 TRADD FADD ATF2 DAXX TAB1 MAX SRF ELK1 ATF1 MAPKAPK3 STAT1

Set: PMC2268699__F1
p38 MAPK canonical signalling pathway (Pathway Figure Optical Character Recognition, )
Study: PMC2268699
Link: https://pfocr.wikipathways.org/figures/PMC2268699__F1.html
